EN2 (engrailed homeobox 2)
Homo sapiens, ChEA3 tissue library, lung

Content: genes co-expressed with the factor in samples of this tissue

Co-expressed genes (300):
HMX2 HMX3 PSD2 RSPO4 HOXC4 OGDHL RP4-604G5.3 POU2F3 BRSK2 DPYSL5 NXPH4 POU2AF2 IL17RB LRRC14B SH2D6 B4GALNT4 CHRNB2 KIF1A HPCA MNX1 AZGP1P1 HOXC9 RASD2 PDZD4 AVIL
DPYSL3 EFNA3 KCNH2 HCN3 NKAIN1 RP11-834C11.12 GNG13 ANKRD13B CDK5R2 PIMREG UBE2QL1 SEPTIN3 RAB39A RP1-302G2.5 HOXA10 CCDC92B ACTL6B RIMBP2 HTR3E COL11A2 SEMA6C PRAME SRL SCRT2 SYNDIG1
DDX1 CELSR3 MAPK8IP2 PODXL2 CPLX3 RP11-555K2.2 HS6ST3 CLPSL2 ANO7 NEFH MYB FEZF1 TFDP1 KCNJ4 CDC25B ESPN CERS6 POU4F1 ASCL2 LZTS1 ADGRB2 FOXN4 CTNNA2 SYT6 LRFN4
ASPNAT DSCAML1 ISM2 LINGO1 CBX2 DLAT GPC2 ZBTB12 MPP2 OR7E99P ACTG1P22 MARCKSL1 GPR12 CDH22 STMN3 APLP1 BMX HES6 SPINDOC IGSF21 NMU HOXD3 HOXC6 OLIG1 CHAT
MACROD1 DRD2 SCRT1 AC152010.1 CENPV TRIM28 CACNA1B NCAM1 BRSK1 TLX1 SKOR1 MYCN RBM38 USP28 GAL3ST3 DGKZ MAZ DLGAP3 MTCO2P12 MAGEA9B KCNQ4 SOX9 RCOR2 CRMP1 TMEM229A
BMP7 SCML2 SCAMP5 AASDHPPT NEB MEX3A GDF1 ARHGEF19 SSRP1 CTD-2320J21.1 RIMS3 KCNC1 TUBB2B CRYBA2 XKR7 BX842568.2 SLC18A3 RTN3 HMGB1P1 KLHDC7A LARGE2 TMPRSS3 NMNAT2 RTN4R KCNA2
FBXO41 MDH2 UBE2SP2 RP11-496I2.5 SOBP WASF1 FAM222A NOXO1 SLIT1 ANP32E PPM1E TMEM151A ADORA1 SNRNP200 AC000095.9 C2CD4C RPP25 HOXA9 MYBPC2 ATG5 HOXC5 HOXC10 DBNDD1 NBAS LHFPL4
NALF2 GPRIN1 CCT3 GLB1L2 NYAP1 ATF5 TMEM179 LYPLA1 MAP7D2 EPOP JPH3 RAC3 SLC8A2 HRH3 RGS13 MCM2 CDCA5 MYT1 SHISA7 WNK2 COL9A3 SOWAHA GJC3 DUSP9 SMG7
MCM7 RP11-304F15.5 TMEM198 PDX1 PROC EMILIN3 UTS2R OR13A1 MEN1 HNRNPUL2-BSCL2 KIF5A FBL DBIL5P2 CUX2 RP1-159A19.3 RP11-357K9.2 NUF2 GAREM2 STIP1 LRRC56 RP11-958N24.2 SOX12 PLEKHG5 INA MAPK8IP1
RP11-640N20.6 HOXC11 PDIA2 OVOL3 GNG10P1 RP11-302F12.2 UBQLN4 TRPM5 UCK2 PPP2R2C GIT1 SRRM3 ARNT2 ATP5F1AP1 DLX4 WSCD1 PCDHB18P MGAT5B RECQL4 NRXN2 VWDE FAM81A PRPF19 KMT5C HTATSF1
PDSS2 ARHGAP33 ESPL1 NT5DC2 HDGF PRRT4 TIMELESS NCAPD3 LA16C-60H5.7 PTPRT FEN1 CCDC106 RP11-635O16.1 LOC102724560 PIDD1 L1CAM TMEM121B RP11-402P6.13 GRM2 AC018641.7 YBX1 SNRPA IMP4 FBLL1 PAQR4
GOLGA7B MACROH2A2 TMPRSS5 CHRM4 UBE2Q1 CKAP5 TIGD3 SLC7A1 AHCY CELSR2 RP11-259F16.3 MAST2 CNIH2 CRACD OR2W6P CLN6 B4GALNT1 HDAC2 NRTN CELF3 FAM241B CNOT3 CGREF1 MTA2 RPS5
